Organism: Homo sapiens
Source: GTRD 20.06 (part 7 of 8)
Method: at least one ChIP-seq meta-cluster of the factor in the promoter, -1000 to +100 bp from the transcription start site

Bound genes, continued:
PPIF, PPIG, PPIH, PPIL2, PPIL3, PPIL4, PPIL6, PPIP5K2, PPL, PPM1A, PPM1B, PPM1D, PPM1E, PPM1F, PPM1G, PPM1H, PPM1J, PPM1K, PPM1K-DT, PPM1L, PPM1M, PPM1N, PPME1, PPOX, PPP1CA,
PPP1CB, PPP1CC, PPP1R10, PPP1R11, PPP1R12A, PPP1R12B, PPP1R12C, PPP1R13B, PPP1R13B-DT, PPP1R13L, PPP1R14A, PPP1R14B, PPP1R14B-AS1, PPP1R14C, PPP1R15A, PPP1R15B, PPP1R16A, PPP1R16B, PPP1R18, PPP1R1A, PPP1R1B, PPP1R1C, PPP1R2, PPP1R21, PPP1R26,
PPP1R26-AS1, PPP1R26P1, PPP1R27, PPP1R35, PPP1R35-AS1, PPP1R36, PPP1R37, PPP1R3B, PPP1R3B-AS1, PPP1R3C, PPP1R3D, PPP1R3E, PPP1R3F, PPP1R3G, PPP1R42, PPP1R7, PPP1R8, PPP1R9A, PPP1R9B, PPP2CA, PPP2CB, PPP2R1A, PPP2R1B, PPP2R2A, PPP2R2B,
PPP2R2C, PPP2R2D, PPP2R3A, PPP2R3B, PPP2R3C, PPP2R5A, PPP2R5B, PPP2R5C, PPP2R5CP, PPP2R5D, PPP2R5E, PPP3CA, PPP3CA-DT, PPP3CB, PPP3CB-AS1, PPP3CC, PPP3R1, PPP4C, PPP4R1, PPP4R2, PPP4R3A, PPP4R3B, PPP4R3B-DT, PPP4R4, PPP5C,
PPP5D1P, PPP6C, PPP6R1, PPP6R2, PPP6R3, PPRC1, PPT1, PPT2, PPT2-EGFL8, PPTC7, PPWD1, PQBP1, PRAC1, PRAC2, PRADC1, PRAF2, PRAG1, PRAM1, PRAME, PRAME-AS, PRANCR, PRAP1, PRB4, PRC1, PRCC,
PRCD, PRCP, PRDM1, PRDM10, PRDM10-DT, PRDM11, PRDM12, PRDM14, PRDM15, PRDM16, PRDM16-DT, PRDM2, PRDM4, PRDM5, PRDM6, PRDM6-AS1, PRDM8, PRDX1, PRDX2, PRDX3, PRDX4, PRDX5, PRDX6, PREB, PRECSIT,
PRELID1, PRELID2, PRELID3A, PRELID3B, PRELP, PREP, PREPL, PREX1, PREX2, PRICKLE1, PRICKLE2, PRICKLE2-AS3, PRICKLE3, PRICKLE4, PRIM1, PRIM2, PRIMA1, PRIMPOL, PRKAA1, PRKAA2, PRKAB1, PRKAB1-AS1, PRKAB2, PRKACA, PRKACB,
PRKAG1, PRKAG2, PRKAG2-AS2, PRKAG3, PRKAR1A, PRKAR1B, PRKAR2A, PRKAR2A-AS1, PRKAR2B, PRKCA, PRKCB, PRKCD, PRKCE, PRKCG, PRKCH, PRKCH-AS1, PRKCI, PRKCQ, PRKCQ-AS1, PRKCSH, PRKCZ, PRKCZ-DT, PRKD1, PRKD2, PRKD3,
PRKD3-DT, PRKDC, PRKG1, PRKG1-AS1, PRKG2, PRKG2-AS1, PRKN, PRKRA, PRKRIP1, PRKX, PRKY, PRLR, PRM2, PRMT1, PRMT2, PRMT2IP, PRMT3, PRMT5, PRMT5-DT, PRMT7, PRMT8, PRMT9, PRNP, PRO1804, PROC,
PROCA1, PROCR, PRODHLP, PROK2, PROKR1, PROM1, PROM2, PRORP, PRORSD1P, PROS1, PROSER1, PROSER2, PROSER2-AS1, PROSER3, PROX1, PROX1-AS1, PROZ, PRP4K, PRPF18, PRPF19, PRPF3, PRPF31, PRPF38A, PRPF38B, PRPF39,
PRPF39-DT, PRPF4, PRPF40A, PRPF40B, PRPF6, PRPF8, PRPH, PRPS1, PRPSAP1, PRPSAP2, PRR11, PRR12, PRR13, PRR14, PRR14L, PRR15, PRR15L, PRR16, PRR18, PRR19, PRR25, PRR29, PRR29-AS1, PRR3, PRR35,
PRR36, PRR5, PRR5-ARHGAP8, PRR5L, PRR7, PRRC1, PRRC2A, PRRC2B, PRRC2C, PRRG1, PRRG2, PRRG4, PRRT1, PRRT1B, PRRT2, PRRT3, PRRT3-AS1, PRRT4, PRRX1, PRRX2, PRRX2-AS1, PRSS12, PRSS16, PRSS22, PRSS23,
PRSS27, PRSS3, PRSS35, PRSS36, PRSS51, PRSS56, PRSS8, PRTFDC1, PRTG, PRUNE1, PRUNE2, PRX, PRXL2A, PRXL2B, PRXL2C, PSAP, PSAPL1, PSAT1, PSCA, PSD, PSD2, PSD2-AS1, PSD3, PSD4, PSEN1,
PSEN2, PSENEN, PSG5, PSG6, PSIP1, PSKH1, PSKH2, PSMA1, PSMA2, PSMA3, PSMA3-AS1, PSMA4, PSMA5, PSMA6, PSMA7, PSMB1, PSMB10, PSMB2, PSMB3, PSMB3P1, PSMB4, PSMB5, PSMB6, PSMB7, PSMB8,
PSMB8-AS1, PSMB9, PSMC1, PSMC2, PSMC3, PSMC3IP, PSMC4, PSMC5, PSMC6, PSMD1, PSMD10, PSMD11, PSMD12, PSMD13, PSMD14, PSMD14-DT, PSMD2, PSMD3, PSMD4, PSMD5, PSMD6, PSMD7, PSMD7-DT, PSMD8, PSMD9,
PSME1, PSME2, PSME2P3, PSME2P5, PSME3, PSME3IP1, PSME4, PSMF1, PSMG1, PSMG2, PSMG3, PSMG3-AS1, PSMG4, PSORS1C1, PSORS1C2, PSPC1, PSPH, PSRC1, PSTK, PSTPIP1, PSTPIP2, PTAFR, PTAR1, PTBP1, PTBP2,
PTBP3, PTCD1, PTCD2, PTCD3, PTCH1, PTCH2, PTCHD4, PTDSS1, PTDSS2, PTEN, PTENP1, PTENP1-AS, PTER, PTGDR, PTGDS, PTGER1, PTGER2, PTGER3, PTGER4, PTGES, PTGES2, PTGES2-DT, PTGES3, PTGES3L, PTGES3L-AARSD1,
PTGFR, PTGFRN, PTGIR, PTGR1, PTGR2, PTGR3, PTGS1, PTGS2, PTH, PTH1R, PTH2R, PTHLH, PTK2, PTK2B, PTK6, PTK7, PTMA, PTMS, PTN, PTOV1, PTOV1-AS1, PTP4A1, PTP4A2, PTP4A3, PTPA,
PTPDC1, PTPMT1, PTPN1, PTPN11, PTPN12, PTPN13, PTPN14, PTPN18, PTPN2, PTPN21, PTPN23, PTPN23-DT, PTPN3, PTPN4, PTPN5, PTPN6, PTPN9, PTPRA, PTPRB, PTPRD, PTPRD-AS1, PTPRD-DT, PTPRE, PTPRF, PTPRG,
PTPRG-AS1, PTPRH, PTPRJ, PTPRK, PTPRM, PTPRN, PTPRN2, PTPRO, PTPRR, PTPRS, PTPRT-DT, PTPRU, PTPRZ1, PTRH1, PTRH2, PTRHD1, PTS, PTTG1, PTTG1IP, PTX3, PUDP, PUF60, PUM1, PUM2, PUM3,
PURA, PURB, PURG, PURPL, PUS1, PUS10, PUS3, PUS7, PUS7L, PUSL1, PVALB, PVR, PVRIG, PVT1, PWP1, PWWP2A, PWWP3A, PXDC1, PXDN, PXK, PXMP2, PXMP4, PXN, PXN-AS1, PXT1,
PXYLP1, PYCARD, PYCR1, PYCR2, PYCR3, PYGB, PYGL, PYGO1, PYGO2, PYM1, PYROXD1, PYROXD2, PYURF, PYY, QARS1, QDPR, QKI, QNG1, QPCT, QPCTL, QPRT, QRFP, QRFPR, QRICH1, QRSL1,
QSER1, QSOX1, QSOX2, QTGAL, QTMAN, QTMAN-AS1, QTRT1, QTRT2, R3HCC1, R3HCC1L, R3HDM1, R3HDM4, R3HDML-AS1, RAB10, RAB11A, RAB11B, RAB11B-AS1, RAB11FIP1, RAB11FIP2, RAB11FIP3, RAB11FIP4, RAB11FIP5, RAB12, RAB13, RAB14,
RAB15, RAB17, RAB17-DT, RAB18, RAB19, RAB1A, RAB1B, RAB20, RAB21, RAB22A, RAB23, RAB24, RAB25, RAB26, RAB27A, RAB27B, RAB28, RAB29, RAB2A, RAB2B, RAB30, RAB30-DT, RAB31, RAB32, RAB33A,
RAB33B, RAB33B-AS1, RAB34, RAB35, RAB35-AS1, RAB36, RAB37, RAB38, RAB39A, RAB3A, RAB3B, RAB3C, RAB3D, RAB3GAP1, RAB3GAP2, RAB3IL1, RAB3IP, RAB3IP-DT, RAB40B, RAB40C, RAB42, RAB43, RAB4A, RAB4A-AS1, RAB4B,
RAB5A, RAB5B, RAB5C, RAB5IF, RAB6A, RAB6B, RAB7A, RAB7B, RAB8A, RAB8B, RAB9A, RABAC1, RABEP1, RABEP2, RABEPK, RABGAP1, RABGAP1L, RABGAP1L-DT, RABGEF1, RABGGTA, RABGGTB, RABL2A, RABL2B, RABL3, RABL6,
RAC1, RAC2, RAC3, RACGAP1, RACK1, RACK1P2, RAD1, RAD17, RAD18, RAD21, RAD21-AS1, RAD21L1, RAD23A, RAD23B, RAD50, RAD51, RAD51-AS1, RAD51AP1, RAD51AP2, RAD51B, RAD51C, RAD51D, RAD52, RAD54B, RAD54L,
RAD9A, RAD9B, RADIL, RADX, RAE1, RAET1E, RAET1E-AS1, RAET1G, RAET1K, RAET1L, RAF1, RAG1, RAI1, RAI14, RAI2, RALA, RALB, RALBP1, RALGAPA1, RALGAPA2, RALGAPB, RALGDS, RALGPS1, RALGPS2, RALY,
RALYL, RAMAC, RAMP1, RAMP2-AS1, RAMP3, RAN, RANBP1, RANBP10, RANBP17, RANBP2, RANBP3, RANBP3-DT, RANBP6, RANBP9, RANGAP1, RANGRF, RAP1A, RAP1B, RAP1GAP, RAP1GAP2, RAP1GAP2-AS1, RAP1GDS1, RAP2A, RAP2B, RAP2C,
RAP2C-AS1, RAP2CP1, RAPGEF1, RAPGEF2, RAPGEF3, RAPGEF4, RAPGEF5, RAPGEF6, RAPGEFL1, RAPH1, RAPSN, RARA, RARB, RARG, RARRES1, RARS1, RARS2, RASA1, RASA2, RASA3, RASAL1, RASAL2, RASAL2-AS1, RASAL3, RASD1,
RASD2, RASEF, RASGEF1A, RASGEF1B, RASGEF1C, RASGRF1, RASGRF2, RASGRP2, RASGRP3, RASGRP4, RASIP1, RASL10A, RASL10B, RASL11A, RASL11B, RASL12, RASSF1, RASSF1-AS1, RASSF10, RASSF2, RASSF3, RASSF3-AS1, RASSF4, RASSF5, RASSF6,
RASSF7, RASSF8, RASSF8-AS1, RASSF9, RAVER1, RAVER2, RAX, RB1, RB1-DT, RB1CC1, RBAK, RBAK-RBAKDN, RBAKDN, RBBP4, RBBP5, RBBP6, RBBP7, RBBP8, RBBP8NL, RBBP9, RBCK1, RBFA, RBFOX2, RBFOX3, RBIS,
RBKS, RBL1, RBL2, RBM10, RBM11, RBM11P1, RBM12, RBM12B, RBM12B-DT, RBM14, RBM14-RBM4, RBM15, RBM15-AS1, RBM15B, RBM17, RBM18, RBM19, RBM20, RBM22, RBM23, RBM24, RBM25, RBM26, RBM27, RBM27-POU4F3,
RBM28, RBM3, RBM33, RBM33-DT, RBM34, RBM38, RBM39, RBM4, RBM41, RBM42, RBM43, RBM45, RBM47, RBM48, RBM4B, RBM5, RBM5-AS1, RBM6, RBM7, RBM8A, RBMS1, RBMS2, RBMS3, RBMS3-AS3, RBMX2,
RBMX2P1, RBMXL1, RBMY2JP, RBP1, RBP4, RBP5, RBP7, RBPJ, RBPJL, RBPMS, RBPMS-AS1, RBPMS2, RBSN, RBX1, RC3H1, RC3H1-DT, RC3H2, RCAN1, RCAN2, RCAN2-DT, RCAN3, RCBTB1, RCBTB2, RCC1, RCC1L,
RCC2, RCCD1, RCE1, RCHY1, RCL1, RCN1, RCN2, RCN3, RCOR1, RCOR2, RCOR3, RCSD1, RD3, RDH10, RDH10-AS1, RDH11, RDH12, RDH13, RDH14, RDH5, RDM1, RDM1P5, RDUR, RDX, REC8,
RECK, RECQL, RECQL4, RECQL5, REELD1, REEP1, REEP2, REEP3, REEP4, REEP5, REEP6, REG4, REL, REL-DT, RELA, RELB, RELCH, RELL1, RELL2, RELN, RELT, REM1, REPIN1, REPS1, REPS2,
RER1, RERE, RERG, RERGL, RESF1, REST, RET, RETREG1, RETREG2, RETREG3, RETSAT, REV1, REV3L, REX1BD, REXO1, REXO2, REXO4, REXO5, RF02164, RFC1, RFC2, RFC3, RFC4, RFC5, RFESD,
RFFL, RFK, RFNG, RFPL2, RFPL3, RFT1, RFTN1, RFWD3, RFX1, RFX2, RFX3, RFX5, RFX5-AS1, RFX7, RFX8, RFXANK, RFXAP, RGCC, RGL1, RGL2, RGL3, RGL4, RGMA, RGMB, RGMB-AS1,
RGP1, RGPD8, RGS10, RGS11, RGS12, RGS14, RGS16, RGS17, RGS19, RGS2, RGS20, RGS22, RGS3, RGS4, RGS5, RGS6, RGS7, RGS7BP, RGS8, RGS9, RGS9BP, RHBDD1, RHBDD2, RHBDD3, RHBDF1,
RHBDF2, RHBDL1, RHBDL2, RHBDL3, RHBG, RHCE, RHCG, RHEB, RHEBL1, RHNO1, RHOA, RHOB, RHOBTB1, RHOBTB2, RHOBTB3, RHOC, RHOD, RHOF, RHOG, RHOJ, RHOQ, RHOT1, RHOT2, RHOU, RHOV,
RHOXF1P1, RHOXF1P2, RHPN1, RHPN1-AS1, RHPN2, RIBC1, RIBC2, RIC1, RIC8A, RIC8B, RICTOR, RIDA, RIDAP1, RIF1, RIGI, RIIAD1, RILP, RILPL1, RILPL2, RIMKLA, RIMKLB, RIMOC1, RIMS1, RIMS2, RIMS3,
RIMS4, RIN1, RIN2, RIN3, RING1, RINL, RINT1, RIOK1, RIOK2, RIOK3, RIOX1, RIOX2, RIPK1, RIPK2, RIPK3, RIPK4, RIPOR1, RIPOR2, RIPOR3, RIPOR3-AS1, RIPPLY2, RIT1, RITA1, RLF, RLIG1,
RLIM, RLN1, RMC1, RMDN1, RMDN2, RMDN3, RMI1, RMI2, RMND1, RMND5A, RMND5B, RMP24, RMP64, RMRP, RN7SK, RN7SKP106, RN7SKP11, RN7SKP114, RN7SKP130, RN7SKP134, RN7SKP152, RN7SKP157, RN7SKP175, RN7SKP192, RN7SKP193,
RN7SKP202, RN7SKP213, RN7SKP232, RN7SKP235, RN7SKP238, RN7SKP239, RN7SKP247, RN7SKP276, RN7SKP29, RN7SKP297, RN7SKP85, RN7SKP9, RN7SKP92, RN7SL1, RN7SL111P, RN7SL116P, RN7SL156P, RN7SL159P, RN7SL160P, RN7SL162P, RN7SL198P, RN7SL2, RN7SL208P, RN7SL211P, RN7SL219P,
RN7SL220P, RN7SL244P, RN7SL26P, RN7SL282P, RN7SL28P, RN7SL299P, RN7SL3, RN7SL304P, RN7SL341P, RN7SL346P, RN7SL353P, RN7SL36P, RN7SL370P, RN7SL391P, RN7SL417P, RN7SL42P, RN7SL434P, RN7SL435P, RN7SL446P, RN7SL471P, RN7SL499P, RN7SL502P, RN7SL521P, RN7SL523P, RN7SL525P,
RN7SL546P, RN7SL574P, RN7SL596P, RN7SL600P, RN7SL636P, RN7SL646P, RN7SL657P, RN7SL684P, RN7SL688P, RN7SL704P, RN7SL726P, RN7SL73P, RN7SL749P, RN7SL784P, RN7SL78P, RN7SL801P, RN7SL809P, RN7SL813P, RN7SL832P, RN7SL838P, RN7SL846P, RN7SL849P, RN7SL96P, RNA5-8SP4, RNA5S12,
RNA5S17, RNA5SP103, RNA5SP139, RNA5SP146, RNA5SP151, RNA5SP155, RNA5SP174, RNA5SP18, RNA5SP181, RNA5SP200, RNA5SP201, RNA5SP202, RNA5SP21, RNA5SP237, RNA5SP242, RNA5SP243, RNA5SP25, RNA5SP258, RNA5SP277, RNA5SP283, RNA5SP304, RNA5SP320, RNA5SP354, RNA5SP368, RNA5SP387,
RNA5SP393, RNA5SP40, RNA5SP402, RNA5SP425, RNA5SP427, RNA5SP429, RNA5SP432, RNA5SP441, RNA5SP442, RNA5SP452, RNA5SP463, RNA5SP464, RNA5SP47, RNA5SP478, RNA5SP486, RNA5SP490, RNA5SP492, RNA5SP493, RNA5SP496, RNA5SP498, RNA5SP507, RNA5SP528, RNA5SP530, RNA5SP531, RNA5SP56,
RNA5SP69, RNA5SP82, RNA5SP85, RNA5SP86, RNASE1, RNASE11, RNASE12, RNASE4, RNASEH1, RNASEH1-DT, RNASEH2A, RNASEH2B, RNASEH2C, RNASEK, RNASEK-C17orf49, RNASEL, RNASET2, RND1, RND2, RND3, RNF10, RNF103, RNF103-CHMP3, RNF11, RNF111,
RNF112, RNF113A, RNF114, RNF115, RNF121, RNF122, RNF123, RNF125, RNF126, RNF128, RNF13, RNF130, RNF135, RNF138, RNF139, RNF139-DT, RNF14, RNF141, RNF144A, RNF144B, RNF145, RNF146, RNF149, RNF14P3, RNF150,
RNF152, RNF157, RNF157-AS1, RNF166, RNF167, RNF168, RNF169, RNF17, RNF170, RNF175, RNF180, RNF181, RNF182, RNF185, RNF186, RNF187, RNF19A, RNF19B, RNF2, RNF20, RNF207, RNF208, RNF212, RNF213, RNF213-AS1,
RNF214, RNF215, RNF216, RNF216P1, RNF217, RNF217-AS1, RNF220, RNF222, RNF223, RNF224, RNF225, RNF227, RNF24, RNF25, RNF26, RNF31, RNF32, RNF32-DT, RNF34, RNF38, RNF39, RNF4, RNF40, RNF41, RNF43,
RNF44, RNF5, RNF6, RNF7, RNF8, RNFT1, RNFT1-DT, RNFT2, RNGTT, RNH1, RNLS, RNMT, RNPC3, RNPC3-DT, RNPEP, RNPEPL1, RNPS1, RNU1-125P, RNU1-154P, RNU1-2, RNU1-32P, RNU1-5P, RNU1-80P, RNU11, RNU11-3P,
RNU12, RNU2-17P, RNU2-2, RNU2-23P, RNU2-37P, RNU2-58P, RNU2-63P, RNU2-66P, RNU4-1, RNU4-2, RNU4-39P, RNU4-41P, RNU4-44P, RNU4-47P, RNU4-64P, RNU4-65P, RNU4-82P, RNU4-86P, RNU4-9P, RNU4ATAC, RNU4ATAC11P, RNU5A-8P, RNU5B-1, RNU5B-4P, RNU5D-1,
RNU5E-1, RNU5E-4P, RNU5E-6P, RNU5F-1, RNU5F-2P, RNU5F-8P, RNU6-1, RNU6-1004P, RNU6-1010P, RNU6-1013P, RNU6-101P, RNU6-1023P, RNU6-1039P, RNU6-1043P, RNU6-1046P, RNU6-1068P, RNU6-107P, RNU6-1161P, RNU6-1177P, RNU6-117P, RNU6-1183P, RNU6-1187P, RNU6-118P, RNU6-1191P, RNU6-1209P,
RNU6-1213P, RNU6-1231P, RNU6-1238P, RNU6-1286P, RNU6-1294P, RNU6-1297P, RNU6-1298P, RNU6-1300P, RNU6-1301P, RNU6-1313P, RNU6-1322P, RNU6-1327P, RNU6-1330P, RNU6-15P, RNU6-163P, RNU6-178P, RNU6-180P, RNU6-189P, RNU6-197P, RNU6-2, RNU6-20P, RNU6-212P, RNU6-228P, RNU6-237P, RNU6-252P,
RNU6-268P, RNU6-275P, RNU6-281P, RNU6-304P, RNU6-316P, RNU6-347P, RNU6-370P, RNU6-378P, RNU6-37P, RNU6-380P, RNU6-389P, RNU6-390P, RNU6-411P, RNU6-418P, RNU6-425P, RNU6-42P, RNU6-430P, RNU6-431P, RNU6-45P, RNU6-466P, RNU6-470P, RNU6-471P, RNU6-501P, RNU6-518P, RNU6-523P,
RNU6-53P, RNU6-554P, RNU6-558P, RNU6-560P, RNU6-563P, RNU6-592P, RNU6-605P, RNU6-616P, RNU6-649P, RNU6-657P, RNU6-66P, RNU6-7, RNU6-709P, RNU6-724P, RNU6-728P, RNU6-758P, RNU6-765P, RNU6-777P, RNU6-782P, RNU6-8, RNU6-817P, RNU6-845P, RNU6-889P, RNU6-9, RNU6-919P,
RNU6-925P, RNU6-928P, RNU6-92P, RNU6-936P, RNU6-951P, RNU6-964P, RNU6-968P, RNU6-97P, RNU6-984P, RNU6-993P, RNU6ATAC, RNU6ATAC11P, RNU6ATAC21P, RNU6ATAC32P, RNU6ATAC39P, RNU6ATAC3P, RNU7-1, RNU7-103P, RNU7-124P, RNU7-136P, RNU7-160P, RNU7-175P, RNU7-195P, RNU7-196P, RNU7-22P,
RNU7-23P, RNU7-25P, RNU7-27P, RNU7-30P, RNU7-35P, RNU7-41P, RNU7-4P, RNU7-84P, RNU7-88P, RNU7-95P, RNVU1-1, RNVU1-14, RNVU1-15, RNVU1-19, RNVU1-2, RNVU1-21, RNVU1-22, RNVU1-23, RNVU1-26, RNVU1-28, RNVU1-2A, RNVU1-3, RNVU1-31, RNVU1-34, RNVU1-4,
RNVU1-6, RNVU1-7, RNY1, RNY1P5, RNY3, RNY4, RNY4P20, RNY4P28, RO60, ROBO1, ROBO2, ROBO3, ROBO4, ROCK1, ROCK1P1, ROCK2, ROGDI, ROM1, ROMO1, ROPN1, ROPN1L, ROR1, ROR1-AS1, ROR2, RORA,
RORA-AS1, RORC, ROSSALIND, RP1, RP1L1, RP2, RP9, RP9P, RPA1, RPA2, RPA3, RPAIN, RPAP1, RPAP2, RPAP3, RPE, RPF1, RPF2, RPGR, RPGRIP1, RPGRIP1L, RPH3A, RPH3AL, RPH3AL-AS1, RPIA,
RPL10, RPL10A, RPL10L, RPL10P15, RPL11, RPL12, RPL12P3, RPL13, RPL13A, RPL13AP27, RPL13P10, RPL13P5, RPL14, RPL15, RPL15P1, RPL17, RPL17-C18orf32, RPL17P28, RPL17P4, RPL18, RPL18A, RPL18P2, RPL18P4, RPL19, RPL19P11,
RPL21, RPL21P117, RPL21P125, RPL21P18, RPL21P63, RPL21P81, RPL22, RPL22L1, RPL23, RPL23A, RPL23AP15, RPL23AP3, RPL23AP37, RPL23AP5, RPL23AP7, RPL23AP79, RPL23AP8, RPL23AP82, RPL24, RPL24P9, RPL26, RPL26L1, RPL26L1-AS1, RPL27, RPL27A,
RPL28, RPL28P5, RPL29, RPL3, RPL30, RPL31, RPL31P25, RPL31P28, RPL31P29, RPL31P43, RPL31P49, RPL31P5, RPL31P8, RPL32, RPL32P3, RPL32P30, RPL32P6, RPL34, RPL34-DT, RPL34P12, RPL34P22, RPL34P27, RPL35, RPL35A, RPL35AP,
RPL35P9, RPL36, RPL36A, RPL36A-HNRNPH2, RPL36AL, RPL36AP17, RPL36AP27, RPL36P1, RPL36P7, RPL37, RPL37A, RPL37A-DT, RPL37P20, RPL38, RPL39, RPL39L, RPL3P13, RPL4, RPL41, RPL5, RPL5P11, RPL5P12, RPL5P24, RPL5P4, RPL5P7,
RPL6, RPL6P12, RPL7, RPL7A, RPL7AP14, RPL7AP29, RPL7AP6, RPL7AP60, RPL7AP64, RPL7AP65, RPL7AP70, RPL7AP79, RPL7AP8, RPL7AP82, RPL7AP83, RPL7L1, RPL7L1P8, RPL7P25, RPL7P30, RPL8, RPL9, RPL9P24, RPL9P25, RPL9P27, RPLP0,
RPLP0P10, RPLP0P2, RPLP1, RPLP2, RPLP2P4, RPN1, RPN2, RPP14, RPP21, RPP25, RPP25L, RPP30, RPP38, RPP38-DT, RPP40, RPRD1A, RPRD1B, RPRD2, RPRM, RPRML, RPS10, RPS10-NUDT3, RPS10P26, RPS11, RPS12,
RPS12P5, RPS13, RPS13P4, RPS13P8, RPS14, RPS15, RPS15A, RPS15P5, RPS16, RPS17, RPS17P3, RPS18, RPS18P11, RPS18P3, RPS18P4, RPS19, RPS19BP1, RPS2, RPS20, RPS20P23, RPS20P28, RPS20P29, RPS20P33, RPS21, RPS23,
RPS24, RPS25, RPS26, RPS27, RPS27A, RPS27AP4, RPS27L, RPS27P30, RPS28, RPS29, RPS29P20, RPS2P37, RPS2P40, RPS2P46, RPS2P8, RPS3, RPS3A, RPS4X, RPS4XP16, RPS4Y1, RPS5, RPS5P5, RPS6, RPS6KA1, RPS6KA2,
RPS6KA2-IT1, RPS6KA3, RPS6KA4, RPS6KA5, RPS6KA6, RPS6KB1, RPS6KB2, RPS6KC1, RPS6KL1, RPS6P23, RPS7, RPS7P11, RPS7P3, RPS8, RPS8P8, RPS9, RPSA, RPSAP18, RPSAP31, RPSAP49, RPSAP51, RPTN, RPTOR, RPUSD1, RPUSD2,
RPUSD3, RPUSD4, RRAD, RRAGA, RRAGB, RRAGC, RRAGC-DT, RRAS, RRAS2, RRBP1, RREB1, RRM1, RRM2, RRM2B, RRN3, RRN3P1, RRP1, RRP12, RRP15, RRP1B, RRP36, RRP7A, RRP7BP, RRP8, RRP9,
RRS1, RRS1-DT, RSAD1, RSAD2, RSBN1, RSBN1L, RSC1A1, RSF1, RSKR, RSL1D1, RSL24D1, RSPH1, RSPH1-DT, RSPH14, RSPH3, RSPH4A, RSPH9, RSPO1, RSPO2, RSPO3, RSPRY1, RSRC1, RSRC2, RSRP1, RSU1,
RTBDN, RTBDN-AS1, RTCA, RTCB, RTEL1, RTEL1-TNFRSF6B, RTF1, RTF2, RTKN, RTKN2, RTL10, RTL5, RTL6, RTL8A, RTL8B, RTL8C, RTL9, RTN1, RTN2, RTN3, RTN4, RTN4IP1, RTN4R, RTN4RL1, RTN4RL2,
RTP1, RTP3, RTP5, RTRAF, RTTN, RUBCN, RUBCNL, RUFY1, RUFY1-AS1, RUFY2, RUFY3, RUFY4, RUMY1, RUMY2, RUMY4, RUNDC1, RUNDC3A, RUNDC3B, RUNX1T1, RUNX2, RUNX3, RUSC1, RUSC1-AS1, RUSC2, RUSF1,
RUSF1-DT, RUVBL1, RUVBL1-AS1, RUVBL2, RWDD1, RWDD2A, RWDD3, RWDD3-DT, RWDD4, RXFP1, RXFP3, RXFP4, RXRA, RXRB, RXYLT1, RYK, RYR2, S100A1, S100A10, S100A11, S100A12, S100A13, S100A14, S100A16, S100A2,
S100A3, S100A4, S100A5, S100A6, S100A8, S100A9, S100B, S100P, S100PBP, S1PR1, S1PR2, S1PR3, S1PR4, S1PR5, SAAL1, SAC3D1, SACK1A, SACK1A-AS1, SACK1B, SACK1C, SACK1D, SACK1E, SACK1F, SACK1G, SACK1H,
SACM1L, SACS, SAE1, SAFB, SAFB2, SAG, SALL1, SALL2, SALL3, SALL4, SALRNA2, SAMD10, SAMD11, SAMD12, SAMD13, SAMD14, SAMD15, SAMD3, SAMD4A, SAMD4B, SAMD5, SAMD8, SAMD9, SAMD9L, SAMHD1,
SAMM50, SAMMSON, SAMTOR, SANBR, SAP130, SAP18, SAP30, SAP30-DT, SAP30BP, SAP30BP-AS1, SAP30L, SAP30L-AS1, SAPCD1, SAPCD2, SAR1A, SAR1B, SARAF, SARDH, SARM1, SARNP, SARS1, SARS2, SART1, SASH1, SASS6,
SAT1, SAT1-DT, SAT2, SATB1, SATB2, SATB2-AS1, SAV1, SAXO1, SAXO2, SAXO3, SAXO4, SAXO5, SAXO6, SAYSD1, SBDS, SBDSP1, SBF1, SBF2, SBF2-AS1, SBK1, SBK2, SBNO1, SBNO1-AS1, SBNO2, SBSN,
SBSPON, SC5D, SCAANT1, SCAF1, SCAF11, SCAF4, SCAF8, SCAI, SCAMP1, SCAMP1-AS1, SCAMP2, SCAMP3, SCAMP4, SCAMP5, SCAND1, SCAND3, SCAND3-AS1, SCAP, SCAPER, SCARA3, SCARA5, SCARB1, SCARB2, SCARF2, SCARNA13,
SCARNA16, SCARNA17, SCARNA2, SCART1, SCAT8, SCCPDH, SCD, SCD5, SCEL, SCFD1, SCFD2, SCG3, SCGB1D2, SCGB2A1, SCGB2B2, SCGB3A1, SCGB3A2, SCGN, SCIN, SCIRT, SCLT1, SCLY, SCMH1, SCMH1-DT, SCML1,
SCML2, SCN1A, SCN1B, SCN2A, SCN3B, SCN4A, SCN4B, SCN5A, SCN7A, SCN8A, SCN9A, SCNN1A, SCNN1B, SCNN1D, SCNN1G, SCO1, SCO2, SCOC, SCP2, SCPEP1, SCRIB, SCRN1, SCRN2, SCRN3, SCRT1,
SCTR-AS1, SCUBE1, SCUBE1-AS1, SCUBE2, SCUBE3, SCX, SCYL1, SCYL2, SCYL3, SDAD1, SDAD1P1, SDC1, SDC2, SDC3, SDC4, SDCBP, SDCBP2, SDCBP2-AS1, SDCCAG8, SDE2, SDF2, SDF2L1, SDF4, SDHA, SDHAF1,
SDHAF2, SDHAF3, SDHAP1, SDHAP2, SDHAP3, SDHAP4, SDHB, SDHC, SDHD, SDK1, SDK1-AS1, SDK2, SDR16C5, SDR39U1, SDR42E1, SDR9C7, SDSL, SEC11A, SEC11C, SEC13, SEC14L1, SEC14L2, SEC14L4, SEC14L5, SEC16A,
SEC1P, SEC22A, SEC22B, SEC22C, SEC23A, SEC23A-AS1, SEC23B, SEC23IP, SEC24A, SEC24B, SEC24B-AS1, SEC24C, SEC24D, SEC31A, SEC31B, SEC61A1, SEC61A2, SEC61B, SEC61G, SEC61G-DT, SEC62, SEC63, SECISBP2, SECISBP2L, SECTM1,
SEH1L, SEL1L, SEL1L2, SEL1L3, SELENBP1, SELENOF, SELENOH, SELENOI, SELENOK, SELENOM, SELENON, SELENOO, SELENOOLP, SELENOP, SELENOS, SELENOT, SELENOW, SELPLG, SEM1, SEMA3A, SEMA3B, SEMA3C, SEMA3D, SEMA3E, SEMA3F,
SEMA3G, SEMA4A, SEMA4B, SEMA4C, SEMA4D, SEMA4F, SEMA4G, SEMA5A, SEMA5B, SEMA6A, SEMA6A-AS1, SEMA6A-AS2, SEMA6B, SEMA6C, SEMA6D, SEMA7A, SENP1, SENP2, SENP3, SENP5, SENP6, SENP7, SENP8, SEPHS1, SEPSECS,
SEPTIN1, SEPTIN10, SEPTIN11, SEPTIN2, SEPTIN3, SEPTIN4, SEPTIN4-AS1, SEPTIN5, SEPTIN6, SEPTIN7, SEPTIN7-DT, SEPTIN7P1, SEPTIN7P13, SEPTIN7P2, SEPTIN7P8, SEPTIN7P9, SEPTIN8, SEPTIN9, SEPTIN9-DT, SERAC1, SERBP1, SERF2, SERGEF, SERHL, SERHL2,
SERINC1, SERINC2, SERINC3, SERINC4, SERINC5, SERP1, SERP2, SERPINA1, SERPINA12, SERPINA5, SERPINB1, SERPINB10, SERPINB13, SERPINB2, SERPINB5, SERPINB6, SERPINB7, SERPINB8, SERPINB9, SERPINE1, SERPINE2, SERPINF1, SERPING1, SERPINH1, SERPINI1,
SERTAD1, SERTAD2, SERTAD3, SERTAD3-AS1, SERTAD4, SESN1, SESN2, SESN3, SESTD1, SET, SETBP1, SETBP1-DT, SETD1A, SETD1B, SETD2, SETD3, SETD4, SETD5, SETD6, SETD9, SETDB1, SETDB2, SETMAR, SETX, SEZ6,
SEZ6L2, SF1, SF3A1, SF3A2, SF3A3, SF3B1, SF3B2, SF3B3, SF3B4, SF3B5, SF3B6, SFI1, SFMBT1, SFN, SFPQ, SFR1, SFRP1, SFRP2, SFRP4, SFRP5, SFSWAP, SFT2D1, SFT2D2, SFT2D3, SFTA2,
SFTPA1, SFTPA2, SFTPC, SFTPD, SFXN1, SFXN2, SFXN3, SFXN4, SFXN4P1, SFXN5, SGCA, SGCB, SGCE, SGF29, SGIP1, SGK1, SGK3, SGMS1, SGMS2, SGO1, SGO2, SGPL1, SGPP1, SGPP2, SGSH,
SGSM1, SGSM2, SGSM3, SGTA, SGTB, SH2B1, SH2B2, SH2B3, SH2D1B, SH2D2A, SH2D3A, SH2D3C, SH2D4A, SH2D4B, SH2D5, SH2D6, SH2D7, SH3BGR, SH3BGRL, SH3BGRL2, SH3BGRL3, SH3BP1, SH3BP2, SH3BP4, SH3BP5,
SH3BP5L, SH3D19, SH3GL1, SH3GL2, SH3GL3, SH3GLB1, SH3GLB2, SH3KBP1, SH3PXD2A, SH3PXD2A-AS1, SH3PXD2B, SH3RF1, SH3RF2, SH3RF3, SH3TC1, SH3TC2, SH3TC2-DT, SH3YL1, SHANK1, SHANK2, SHARPIN, SHB, SHBG, SHC1, SHC2,
SHC4, SHCBP1, SHCBP1L, SHE, SHF, SHFL, SHH, SHISA2, SHISA3, SHISA4, SHISA5, SHISA7, SHISA8, SHISAL1, SHISAL2B, SHKBP1, SHLD2, SHLD3, SHMT1, SHMT2, SHOC1, SHOC2, SHOX2, SHPK, SHPRH,
SHQ1, SHROOM1, SHROOM2, SHROOM3, SHROOM4, SHTN1, SIAE, SIAH1, SIAH2, SIDT1, SIDT2, SIGIRR, SIGLEC1, SIGLEC15, SIGMAR1, SIK2, SIK3, SIKE1, SIL1, SIM1, SIM2, SIN3A, SIN3B, SINHCAF, SIPA1,
SIPA1L1, SIPA1L1-AS1, SIPA1L2, SIPA1L3, SIRAL1, SIRAL2, SIRLNT, SIRPA, SIRPG, SIRT1, SIRT2, SIRT3, SIRT4, SIRT5, SIRT6, SIRT7, SIVA1, SIX1, SIX2, SIX3, SIX3-AS1, SIX4, SIX5, SKA1, SKA2,
SKA3, SKAP1, SKAP2, SKI, SKIC2, SKIC3, SKIC8, SKIDA1, SKIL, SKOR1, SKOR1-AS1, SKP1, SKP2, SLA, SLAIN1, SLAIN2, SLAMF9, SLBP, SLC10A3, SLC10A6, SLC10A7, SLC11A1, SLC11A2, SLC12A2, SLC12A2-DT,
SLC12A3, SLC12A4, SLC12A5, SLC12A5-AS1, SLC12A6, SLC12A7, SLC12A8, SLC12A9, SLC12A9-AS1, SLC13A3, SLC13A4, SLC13A5, SLC14A2, SLC15A2, SLC15A3, SLC15A4, SLC16A1, SLC16A10, SLC16A11, SLC16A12, SLC16A13, SLC16A2, SLC16A3, SLC16A4, SLC16A5,
SLC16A6, SLC16A7, SLC16A9, SLC17A5, SLC17A6, SLC17A7, SLC17A9, SLC18B1, SLC19A1, SLC19A2, SLC19A3, SLC1A1, SLC1A2, SLC1A2-AS2, SLC1A3, SLC1A4, SLC1A5, SLC1A6, SLC1A7, SLC20A1, SLC20A2, SLC22A11, SLC22A15, SLC22A17, SLC22A20P,
SLC22A23, SLC22A31, SLC22A4, SLC22A5, SLC23A1, SLC23A2, SLC24A1, SLC24A4, SLC25A1, SLC25A10, SLC25A11, SLC25A12, SLC25A13, SLC25A14, SLC25A15, SLC25A16, SLC25A17, SLC25A19, SLC25A20, SLC25A21, SLC25A22, SLC25A23, SLC25A24, SLC25A25, SLC25A26,
SLC25A27, SLC25A28, SLC25A29, SLC25A3, SLC25A30, SLC25A31, SLC25A32, SLC25A33, SLC25A34, SLC25A35, SLC25A36, SLC25A37, SLC25A38, SLC25A39, SLC25A4, SLC25A40, SLC25A42, SLC25A43, SLC25A44, SLC25A45, SLC25A46, SLC25A48, SLC25A5, SLC25A5-AS1, SLC25A51,
SLC25A51P4, SLC25A53, SLC25A6, SLC25A6P4, SLC26A1, SLC26A10P, SLC26A11, SLC26A2, SLC26A4, SLC26A5, SLC26A6, SLC26A7, SLC26A9, SLC27A1, SLC27A2, SLC27A3, SLC27A4, SLC27A5, SLC27A6, SLC28A2-AS1, SLC28A3, SLC29A1, SLC29A2, SLC29A3, SLC29A4,
SLC2A1, SLC2A1-DT, SLC2A10, SLC2A11, SLC2A13, SLC2A3, SLC2A4, SLC2A4RG, SLC2A6, SLC2A8, SLC2A9, SLC2A9-AS1, SLC30A1, SLC30A10, SLC30A2, SLC30A3, SLC30A4, SLC30A5, SLC30A6, SLC30A6-DT, SLC30A7, SLC30A9, SLC31A1, SLC31A2, SLC33A1,
SLC33A2, SLC34A2, SLC34A3, SLC35A1, SLC35A2, SLC35A3, SLC35A4, SLC35A5, SLC35B1, SLC35B2, SLC35B3, SLC35B4, SLC35C1, SLC35D1, SLC35D2, SLC35D4, SLC35E1, SLC35E2B, SLC35E3, SLC35E4, SLC35F1, SLC35F2, SLC35F3, SLC35F5, SLC35F6,
SLC35G1, SLC35G2, SLC35G6, SLC35H1, SLC36A1, SLC36A4, SLC37A1, SLC37A2, SLC37A3, SLC37A4, SLC38A1, SLC38A10, SLC38A11, SLC38A12, SLC38A2, SLC38A2-AS1, SLC38A3, SLC38A4, SLC38A4-AS1, SLC38A6, SLC38A7, SLC38A8, SLC38A9, SLC39A1, SLC39A10,
SLC39A11, SLC39A13, SLC39A13-AS1, SLC39A14, SLC39A2, SLC39A3, SLC39A4, SLC39A6, SLC39A7, SLC39A8, SLC39A9, SLC3A1, SLC3A2, SLC40A1, SLC41A1, SLC41A2, SLC41A3, SLC41A3-AS1, SLC43A1, SLC43A2, SLC43A3, SLC44A1, SLC44A2, SLC44A3-AS1, SLC44A4,
SLC45A3, SLC45A4, SLC46A1, SLC46A2, SLC46A3, SLC47A1, SLC47A1P1, SLC47A2, SLC48A1, SLC49A3, SLC49A4, SLC4A1, SLC4A10, SLC4A11, SLC4A1AP, SLC4A2, SLC4A3, SLC4A4, SLC4A5, SLC4A7, SLC4A8, SLC4A8-AS1, SLC4A9, SLC50A1, SLC51A,
SLC51B, SLC52A1, SLC52A2, SLC52A3, SLC5A1, SLC5A10, SLC5A2, SLC5A3, SLC5A6, SLC60A1, SLC60A2, SLC60A2-DT, SLC61A1, SLC66A1, SLC66A1LP, SLC66A2, SLC66A2P2, SLC66A3, SLC67A1, SLC67A1-AS, SLC67A2, SLC68A1, SLC6A1, SLC6A12, SLC6A12-AS1,
SLC6A13, SLC6A15, SLC6A17, SLC6A19, SLC6A2, SLC6A20, SLC6A3, SLC6A4, SLC6A6, SLC6A7, SLC6A8, SLC6A9, SLC71A1, SLC71A2, SLC71A3P, SLC75A1, SLC7A1, SLC7A11, SLC7A13, SLC7A2, SLC7A5, SLC7A5-AS1, SLC7A5P1, SLC7A6, SLC7A6OS,
SLC7A7, SLC7A8, SLC7A9, SLC8A2, SLC8A3, SLC8B1, SLC9A1, SLC9A2, SLC9A3, SLC9A3-OT1, SLC9A5, SLC9A6, SLC9A7, SLC9A7P1, SLC9A8, SLC9A9, SLC9B1, SLC9B2, SLC9D1, SLCO2A1, SLCO2B1, SLCO3A1, SLCO4A1, SLCO4A1-AS1, SLCO4C1,
SLCO5A1, SLCO5A1-AS1, SLCO6A1, SLF1, SLF2, SLFN11, SLFN12, SLFN12L, SLFN13, SLFN5, SLFNL1, SLIRP, SLIRP-OT1, SLIT1, SLIT1-AS1, SLIT2, SLIT3, SLITRK6, SLK, SLMAP, SLN, SLPI, SLTM, SLU7, SLURP1,
SLX4, SLX4IP, SLX9, SMAD1, SMAD2, SMAD3, SMAD3-AS1, SMAD4, SMAD5, SMAD6, SMAD7, SMAGP, SMAP1, SMAP2, SMARCA1, SMARCA2, SMARCA4, SMARCA5, SMARCAD1, SMARCAD1-DT, SMARCAL1, SMARCB1, SMARCC1, SMARCC2, SMARCD1,
SMARCD2, SMARCD3, SMARCE1, SMASR, SMC1A, SMC1B, SMC2, SMC3, SMC4, SMC5, SMC6, SMCHD1, SMCO4, SMCR8, SMDT1, SMG1, SMG1P1, SMG1P3, SMG1P5, SMG5, SMG6, SMG7, SMG7-AS1, SMG8, SMG9,
SMIM1, SMIM10, SMIM10L1, SMIM10L2A, SMIM10L2B, SMIM12, SMIM13, SMIM14, SMIM14-DT, SMIM15, SMIM19, SMIM2-AS1, SMIM20, SMIM24, SMIM26, SMIM29, SMIM29-AS1, SMIM30, SMIM31, SMIM32, SMIM35, SMIM36, SMIM45, SMIM5, SMIM7,
SMKR1, SMNDC1, SMO, SMOX, SMPD1, SMPD2, SMPD3, SMPD4, SMPD4BP, SMPDL3A, SMPDL3B, SMS, SMTN, SMTNL2, SMU1, SMUG1, SMUG1-AS1, SMURF1, SMURF2, SMYD1, SMYD2, SMYD3, SMYD4, SMYD5, SNAI1,
SNAI2, SNAI3, SNAI3-AS1, SNAP23, SNAP25, SNAP25-AS1, SNAP29, SNAP47, SNAP91, SNAPC1, SNAPC2, SNAPC3, SNAPC4, SNAPC5, SNAPIN, SNCA, SNCA-AS1, SNCAIP-AS3, SNCB, SNCG, SND1, SNED1, SNF8, SNHG1, SNHG10,
SNHG11, SNHG12, SNHG15, SNHG16, SNHG17, SNHG18, SNHG19, SNHG20, SNHG21, SNHG25, SNHG26, SNHG28, SNHG29, SNHG3, SNHG31, SNHG32, SNHG33, SNHG4, SNHG5, SNHG7, SNHG8, SNIP1, SNN, SNORA13, SNORA14B,
SNORA16A, SNORA21, SNORA22, SNORA24, SNORA24B, SNORA26, SNORA40C, SNORA48, SNORA50C, SNORA57, SNORA60, SNORA64, SNORA78, SNORA80D, SNORC, SNORD101, SNORD104, SNORD114-31, SNORD115-2, SNORD118, SNORD12B, SNORD12C, SNORD13P3, SNORD14A, SNORD14C,
SNORD14D, SNORD15A, SNORD1C, SNORD2, SNORD25, SNORD26, SNORD27, SNORD32A, SNORD35B, SNORD37, SNORD38A, SNORD3J, SNORD42B, SNORD43, SNORD45C, SNORD46, SNORD48, SNORD49A, SNORD52, SNORD53B, SNORD54, SNORD55, SNORD58A, SNORD58B, SNORD59A,
SNORD60, SNORD62A, SNORD65, SNORD65B, SNORD65C, SNORD70, SNORD84, SNORD93, SNORD95, SNORD96A, SNPH, SNRK, SNRNP200, SNRNP27, SNRNP35, SNRNP40, SNRNP48, SNRNP70, SNRPA, SNRPA1, SNRPA1-DT, SNRPB, SNRPB2, SNRPC, SNRPD1,
SNRPD2, SNRPD3, SNRPE, SNRPF, SNRPF-DT, SNRPG, SNRPN, SNTA1, SNTB1, SNTB2, SNTG2, SNTG2-AS1, SNU13, SNUPN, SNW1, SNX1, SNX10, SNX10-AS1, SNX11, SNX12, SNX13, SNX14, SNX15, SNX16, SNX17,
SNX18, SNX18P2, SNX19, SNX2, SNX20, SNX21, SNX22, SNX24, SNX25, SNX25P1, SNX27, SNX29, SNX29P2, SNX3, SNX30, SNX30-DT, SNX31, SNX32, SNX33, SNX4, SNX5, SNX6, SNX7, SNX8, SNX9,
SOAT1, SOAT2, SOBP, SOCS1, SOCS2, SOCS2-AS1, SOCS3, SOCS3-DT, SOCS4, SOCS5, SOCS6, SOCS7, SOD1, SOD2, SOD3, SON, SORBS1, SORBS2, SORBS3, SORCS2, SORD, SORD2P, SORL1, SORL1-AS1, SORT1,
SOS1, SOS2, SOST, SOWAHA, SOWAHB, SOWAHC, SOWAHD, SOX10, SOX11, SOX12, SOX13, SOX15, SOX18, SOX2, SOX2-OT, SOX21, SOX21-AS1, SOX30, SOX4, SOX6, SOX7, SOX7-AS1, SOX8, SOX9, SOX9-AS1,
SP1, SP100, SP110, SP140, SP140L, SP2, SP3, SP4, SP5, SP6, SP7, SP8, SPA17, SPACA1, SPACA3, SPACA6, SPACA7, SPACA9, SPAG1, SPAG16, SPAG17, SPAG4, SPAG5, SPAG7, SPAG8,
SPAG9, SPARC, SPART, SPART-AS1, SPAST, SPATA1, SPATA12, SPATA13, SPATA16, SPATA17, SPATA18, SPATA2, SPATA20, SPATA21, SPATA24, SPATA2L, SPATA31J1, SPATA32, SPATA33, SPATA4, SPATA41, SPATA6, SPATA6L, SPATA7, SPATC1

Factor: KLF4 (KLF transcription factor 4)
